Organism: Bos taurus
Source: Gene Ontology annotations
Aspect: biological process
Evidence codes: IBA biological aspect of ancestor; ISS sequence or structural similarity

Genes annotated directly (2):
- PMP22: involved in, IBA
- TPPP (tubulin polymerization promoting protein): involved in, ISS

Further genes annotated to more specific terms (7):
- CD9 (CD9 molecule)
- CNTN1 (contactin 1)
- CNTNAP1 (contactin associated protein 1)
- MAG
- MIOS (meiosis regulator for oocyte development)
- NCMAP
- TENM4 (teneurin transmembrane protein 4)

GO term: myelin assembly
The process in which the wraps of cell membrane that constitute myelin are laid down around an axon in the central or peripheral nervous system.
Identifier: GO:0032288
Synonyms: myelin sheath assembly
Parent terms: is a cellular component assembly involved in morphogenesis; part of myelination
Child terms with annotated genes: paranodal junction assembly (2); central nervous system myelin formation (4); peripheral nervous system myelin formation (1)
